# NSC-94258

Organism: Homo sapiens
Source: Probes & Drugs

Targets (42):
- GABRE (gamma-aminobutyric acid type A receptor subunit epsilon): biochemical pActivity 5.38
- ADORA2A (adenosine A2a receptor): biochemical pActivity 5.57
- GABRP (gamma-aminobutyric acid type A receptor subunit pi): biochemical pActivity 5.38
- CYP1B1 (cytochrome P450 family 1 subfamily B member 1): biochemical pActivity 6.6
- GABRA3 (gamma-aminobutyric acid type A receptor subunit alpha3): biochemical pActivity 5.38
- GABRA4 (gamma-aminobutyric acid type A receptor subunit alpha4): biochemical pActivity 5.38
- GABRB1 (gamma-aminobutyric acid type A receptor subunit beta1): biochemical pActivity 5.38
- ADRA1D (adrenoceptor alpha 1D): biochemical pActivity 6.61
- ADORA1 (adenosine A1 receptor): biochemical pActivity 5.52
- GABRG2 (gamma-aminobutyric acid type A receptor subunit gamma2): biochemical pActivity 5.38
- ADRA1A (adrenoceptor alpha 1A): biochemical pActivity 6.61
- CYP19A1 (cytochrome P450 family 19 subfamily A member 1): biochemical pActivity 6.68
- ACHE (acetylcholinesterase (Yt blood group)): biochemical pActivity 4.07
- XDH (xanthine dehydrogenase): biochemical pActivity 4.42
- GABRD (gamma-aminobutyric acid type A receptor subunit delta): biochemical pActivity 5.38
- HSD17B3 (hydroxysteroid 17-beta dehydrogenase 3): biochemical pActivity 4.17
- MAOB (monoamine oxidase B): biochemical pActivity 6.92
- AKR1B10 (aldo-keto reductase family 1 member B10): biochemical pActivity 5.08; cellular pActivity 5.08
- GABRA2 (gamma-aminobutyric acid type A receptor subunit alpha2): biochemical pActivity 5.38
- GABRB3 (gamma-aminobutyric acid type A receptor subunit beta3): biochemical pActivity 5.38
- FABZ: biochemical pActivity 4.7
- GABRG3 (gamma-aminobutyric acid type A receptor subunit gamma3): biochemical pActivity 5.38
- ADRA1B (adrenoceptor alpha 1B): biochemical pActivity 6.61
- GABRB2 (gamma-aminobutyric acid type A receptor subunit beta2): biochemical pActivity 5.38
- MAOA (monoamine oxidase A): biochemical pActivity 6.92
- CA12 (carbonic anhydrase 12): biochemical pActivity 5.08
- FTO (FTO alpha-ketoglutarate dependent dioxygenase): biochemical pActivity 4.75
- ABCB1 (ATP binding cassette subfamily B member 1): biochemical pActivity 4.46
- CALM1 (calmodulin 1): biochemical pActivity 4.43
- GABRQ (gamma-aminobutyric acid type A receptor subunit theta): biochemical pActivity 5.38
- AKR1B1 (aldo-keto reductase family 1 member B): biochemical pActivity 4.91; cellular pActivity 4.91
- GABRA1 (gamma-aminobutyric acid type A receptor subunit alpha1): biochemical pActivity 5.38
- CYP1A2 (cytochrome P450 family 1 subfamily A member 2): biochemical pActivity 6.62
- HSD17B1 (hydroxysteroid 17-beta dehydrogenase 1): cellular pActivity 5.28
- PKM (pyruvate kinase M1/2): biochemical pActivity 5.56
- GABRG1 (gamma-aminobutyric acid type A receptor subunit gamma1): biochemical pActivity 5.38
- CA9 (carbonic anhydrase 9): biochemical pActivity 5.31
- CA2 (carbonic anhydrase 2): biochemical pActivity 5.64
- PIM1 (Pim-1 proto-oncogene, serine/threonine kinase): biochemical pActivity 4.85
- CA1 (carbonic anhydrase 1): biochemical pActivity 5.46
- GABRA6 (gamma-aminobutyric acid type A receptor subunit alpha6): biochemical pActivity 5.38
- GABRA5 (gamma-aminobutyric acid type A receptor subunit alpha5): biochemical pActivity 5.38
